Set: spleen development
Species: Homo sapiens
Database: Harmonizome dataset GO Biological Process Annotations 2015
Description: The process whose specific outcome is the progression of the spleen over time, from its formation to the mature structure. The spleen is a large vascular lymphatic organ composed of white and red pulp, involved both in hemopoietic and immune system functions. (Gene Ontology, GO_0048536)
Link: http://amigo.geneontology.org/amigo/term/GO:0048536
Set type: biological process

Genes (35):
ABL1, ADAM17, BARX1, BCL2, BCL2L11, BCL3, CACNB4, CDKN2B, CITED2, CTC1, DICER1, EPB42, FADD, FAS, FGF10, FLVCR1, HOXB4, JARID2, NFKB2, NKX2-3, NKX2-5, NKX3-2, ONECUT1, PBX1, PCID2,
PITX2, PPP2R3C, RBM15, RC3H1, RC3H2, RIPK3, SAMD9L, TCF21, TET2, TLX1
